proline-rich region binding
Xenopus laevis, Gene Ontology annotations

Binding to a proline-rich region, i.e. a region that contains a high proportion of proline residues, in a protein.

Identifier: GO:0070064
Parent terms: is a protein binding
Aspect: molecular function
Evidence codes: ISS sequence or structural similarity

Genes annotated directly (1):
- garem1.S (GRB2 associated regulator of MAPK1 subtype 1 S homeolog): enables, ISS
